Phenotype: abnormally dorsalized embryo
Species: Xenopus laevis
Database: Xenbase phenotype annotations
Description: Abnormal(ly) dorsalized of embryo (Temporary definition).
Identifier: XPO:0115384

Genes whose perturbation gives this phenotype (10):
- tcf3.L (transcription factor 3 L homeolog): mRNA injection PMID:10549281
- cfap298.L (cilia and flagella associated protein 298 L homeolog): mRNA injection PMID:26904945
- wnt16.S (Wnt family member 16 S homeolog): mRNA injection PMID:27147711
- wnt16.L (Wnt family member 16 L homeolog): mRNA injection PMID:27147711
- wnt8a.S (Wnt family member 8A S homeolog): mRNA injection PMID:27147711
- sia1.L (siamois homeodomain 1 L homeolog): mRNA injection PMID:10549281
- wnt8a.L (Wnt family member 8A L homeolog): mRNA injection PMID:27147711
- tcf7.S (transcription factor 7 S homeolog): morpholino injection PMID:16291789
- tcf3.S (transcription factor 3 S homeolog): mRNA injection PMID:10549281
- cfap298.S (cilia and flagella associated protein 298 S homeolog): mRNA injection PMID:26904945
